Organism: Rattus norvegicus
Source: Rat Genome Database disease ontology annotations
Evidence codes: ISO sequence orthology

Genes annotated directly (1):
- Prdx3 (peroxiredoxin 3): ISO from ClinVar; ISO from OMIM

Disease: CORNEAL DYSTROPHY, PUNCTIFORM AND POLYCHROMATIC PRE-DESCEMET
This disease is characterized by the presence of tiny round multicolored opacities in the posterior stroma of the cornea, immediately anterior to the Descemet membrane.
Identifier: DOID:9003361
Synonyms: PPPCD; punctiform and polychromatic pre-Descemet corneal dystrophy
Parent terms: is a corneal endothelial dystrophy
